GO term: negative regulation of fatty acid transport
Species: Macaca mulatta
Database: Gene Ontology annotations
Description: Any process that stops, prevents, or reduces the frequency, rate or extent of fatty acid transport.
Identifier: GO:2000192
Parent terms: is a negative regulation of lipid transport; is a negative regulation of organic acid transport; is a regulation of fatty acid transport
Regulates: negatively regulates fatty acid transport
Child terms with annotated genes: negative regulation of long-chain fatty acid import into cell (4)
Aspect: biological process
Evidence codes: IEA electronic annotation

Genes annotated directly (1):
- FIS1 (fission, mitochondrial 1): involved in, IEA

Further genes annotated to more specific terms (4):
AKT2 IRS2 THBS1 AKT1
